calcium-dependent protein kinase regulator activity (GO:0010858)
Rattus norvegicus, miEAA, GO Annotations indirect mature

microRNAs (1):
- rno-miR-141-3p
